Disease: Norum disease
Species: Danio rerio
Database: Alliance of Genome Resources disease annotations
Description: An autosomal recessive disorder of lipoprotein metabolism caused by mutation of LECITHIN CHOLESTEROL ACYLTRANSFERASE gene. It is characterized by low HDL-cholesterol levels, and the triad of CORNEAL OPACITIES; HEMOLYTIC ANEMIA; and PROTEINURIA with renal failure.
Identifier: DOID:1391
Synonyms: alpha LCAT deficiency; alpha Lecithin Cholesterol Acyltransferase Deficiency; dyslipoproteinemic corneal dystrophy; FED; Fish Eye Disease; LCATA Deficiencies
Parent terms: is a hypolipoproteinemia; is a Hypoalphalipoproteinemias
Evidence codes: IEA electronic annotation

Associated genes (1):
- lcat (lecithin-cholesterol acyltransferase): implicated via orthology, IEA based on LCAT (Hsa), Lcat (Mmu)
